Organism: Homo sapiens
Source: Rat Genome Database disease ontology annotations
Evidence codes: EXP inferred from experiment; IAGP association of genotype and phenotype; IDA direct assay; IEP expression pattern; IMP mutant phenotype; ISO sequence orthology

Genes annotated directly (61):
- PTX3 (pentraxin 3): IEP PMID:30687307
- THPO (thrombopoietin): IEP PMID:20467749
- MC2R (melanocortin 2 receptor): ISO PMID:2822467
- HLA-DRA (major histocompatibility complex, class II, DR alpha): EXP from CTD PMID:28771573; IEP PMID:17568330 | disease progression, IEP PMID:15644645
- PIK3CD (phosphatidylinositol-4,5-bisphosphate 3-kinase catalytic subunit delta): severity, ISO PMID:28659355
- NFKBIA (NFKB inhibitor alpha): treatment, ISO PMID:11961112
- REN (renin): exacerbates, IEP PMID:31723628
- NPPC (natriuretic peptide C): IEP PMID:8117275
- ZC3H12A (zinc finger CCCH-type containing 12A): ISO PMID:23422584
- IL20RB (interleukin 20 receptor subunit beta): ISO PMID:18246602
- GRK2 (G protein-coupled receptor kinase 2): IEP PMID:24465168
- TBXA2R (thromboxane A2 receptor): treatment, ISO PMID:7816742
- IL20RA (interleukin 20 receptor subunit alpha): ISO PMID:18246602
- SELL (selectin L): ISO PMID:19375498
- IL19 (interleukin 19): IEP PMID:18246602
- NOS2 (nitric oxide synthase 2): EXP from CTD PMID:8745224; ISO PMID:16601845
- PLAUR (plasminogen activator, urokinase receptor): ISO PMID:20693875
- ELANE (elastase, neutrophil expressed): treatment, ISO PMID:18323746
- IL1B (interleukin 1 beta): severity, ISO PMID:28659355
- ENO2 (enolase 2): ISO PMID:17083782
- A2M (alpha-2-macroglobulin): treatment, ISO PMID:2424486
- MBL2 (mannose binding lectin 2): susceptibility, IAGP PMID:17202308
- IDO1 (indoleamine 2,3-dioxygenase 1): severity, IEP PMID:21765346
- ADM (adrenomedullin): ISO PMID:17318497; ISO PMID:17766482
- C5AR1 (complement C5a receptor 1): EXP from CTD PMID:18063050
- FANCC (FA complementation group C): ISO PMID:17404312
- OGG1 (8-oxoguanine DNA glycosylase): ISO PMID:15677345
- CCKBR (cholecystokinin B receptor): ISO PMID:15948246
- CCL2 (C-C motif chemokine ligand 2): disease progression, IEP PMID:28834779
- HMOX1 (heme oxygenase 1): ISO PMID:18208666
- SERPING1 (serpin family G member 1): treatment, IDA PMID:8172580
- MT-ND1 (mitochondrially encoded NADH dehydrogenase 1): susceptibility, IAGP PMID:19487983
- CD274 (CD274 molecule): IEP PMID:29702526 | severity, IEP PMID:26063974
- MIF (macrophage migration inhibitory factor): ISO PMID:17381395; ISO PMID:17565848
- TREM1 (triggering receptor expressed on myeloid cells 1): IEP PMID:24465168
- SERPINC1 (serpin family C member 1): treatment, IDA PMID:16732381
- SERPINE1 (serpin family E member 1): susceptibility, IAGP PMID:20429897
- GC (GC vitamin D binding protein): EXP from CTD PMID:17852808
- SFTPB (surfactant protein B): IAGP PMID:15190959
- MIR21 (microRNA 21): ameliorates, ISO PMID:31189875 | exacerbates, ISO PMID:28437377
- IL10 (interleukin 10): IDA PMID:12117955; IEP PMID:25403265; ISO PMID:7593621 | onset, ISO PMID:12117955 | severity, ISO PMID:28659355
- IFNG (interferon gamma): IEP PMID:25403265
- HSPA1B (heat shock protein family A (Hsp70) member 1B): susceptibility, IAGP PMID:12771604
- ACE (angiotensin I converting enzyme): severity, IAGP PMID:28336767
- SERPINF1 (serpin family F member 1): severity, IEP PMID:6158114
- PARP1 (poly(ADP-ribose) polymerase 1): ISO PMID:12445868
- TNF (tumor necrosis factor): EXP from CTD PMID:20054000; ISO PMID:12622907 | treatment, ISO PMID:2213560
- PDCD1 (programmed cell death 1): IEP PMID:29702526 | severity, IEP PMID:26063974
- SOCS1 (suppressor of cytokine signaling 1): severity, ISO PMID:19469017
- IL27 (interleukin 27): ISO PMID:20435892
- AQP1 (aquaporin 1 (Colton blood group)): EXP from CTD PMID:24028651
- F2 (coagulation factor II, thrombin): severity, IEP PMID:2788582
- MIR155 (microRNA 155): IEP PMID:29979224
- HLA-DRB1 (major histocompatibility complex, class II, DR beta 1): IEP PMID:15644645
- TFPI (tissue factor pathway inhibitor): treatment, IDA PMID:11776329
- MIR494 (microRNA 494): severity, IEP PMID:30783439
- ADRB2 (adrenoceptor beta 2): disease progression, IAGP PMID:19850944 | treatment, IDA PMID:16076286
- PROC (protein C, inactivator of coagulation factors Va and VIIIa): ISO PMID:19320827 | treatment, IDA PMID:21850534
- IL1RN (interleukin 1 receptor antagonist): susceptibility, IAGP PMID:23014359 | treatment, IMP PMID:15516267
- AGER (advanced glycosylation end-product specific receptor): ISO PMID:21270403
- ADK (adenosine kinase): ISO PMID:8207212

Disease: toxic shock syndrome
A commensal bacterial infectious disease that results in infection, has material basis in Streptococcus pyogenes or has material basis in Staphylococcus aureus, which produce toxins that are absorbed systemically and produce the systemic manifestations. The infection has symptom fever, has symptom rash, has symptom hypotension, has symptom multiorgan failure, has symptom desquamation, has symptom vomiting, has symptom diarrhea, has symptom headache, and has symptom nonfocal neurologic abnormalities.
Identifier: DOID:14115
Synonyms: toxic shock; toxic shock syndromes; TSS
Parent terms: is a commensal bacterial infectious disease; is a Sepsis
